Phenotype: abolished protein localization to plasma membrane at cell division site during mitotic interphase
Species: Schizosaccharomyces pombe
Database: PomBase single-locus phenotype annotations
Description: A cell phenotype observed in the vegetative growth phase of the life cycle in which the localization of a protein to the plasma membrane surrounding the cell division site is abolished during interphase of the mitotic cell cycle.
Identifier: FYPO:0007175
Synonyms: abolished protein localisation to plasma membrane at cell division site during mitotic interphase; abolished protein localization in plasma membrane at cell division site during mitotic interphase; abolished protein localization to cell membrane at cell division site during mitotic interphase; abolished protein localization to plasma membrane at cell division site during interphase during vegetative growth; abolished protein localization to plasma membrane at cell division site during interphase of mitotic cell cycle; protein localization to plasma membrane at cell division site abolished during mitotic interphase
Parent terms: is a abolished protein localization to plasma membrane at cell division site during vegetative growth

Genes whose perturbation gives this phenotype (1):
- blt1 (ubiquitin domain-like protein Blt1): blt1delta (deletion, microscopy) PMID:31276301
